cellular response to phenylalanine
Rattus norvegicus, Gene Ontology annotations

Any process that results in a change in state or activity of a cell (in terms of movement, secretion, enzyme production, gene expression, etc.) as a result of a phenylalanine stimulus.

Identifier: GO:0071234
Parent terms: is a cellular response to amino acid stimulus; is a response to phenylalanine; is a cellular response to nitrogen compound; is a cellular response to oxygen-containing compound
Aspect: biological process
Evidence codes: IEA electronic annotation; IEP expression pattern; ISO sequence orthology

Genes annotated directly (2):
- Fas (Fas cell surface death receptor): involved in, IEP PMID:23940767
- Mir667 (microRNA 667): involved in, IEA

Genes annotated directly: acts upstream of or within, ISO (14):
Mir377 Mir301a Mir544 Mir154 Mir382 Mir409 Mir150 Mir23a Mir24-2 Mir22 Mir487b Mir27a Mir24-1 Mir496
